Organism: Xenopus tropicalis
Source: Gene Ontology annotations
Aspect: cellular component
Evidence codes: IBA biological aspect of ancestor

Genes annotated directly (1):
- itga5: part of, IBA

GO term: integrin alpha5-beta1 complex
An integrin complex that comprises one alpha5 subunit and one beta1 subunit.
Identifier: GO:0034674
Synonyms: alpha5-beta1 integrin complex; VLA-5 complex
Parent terms: is a integrin complex
